Organism: Homo sapiens
Source: miEAA, miRTarBase mature

microRNAs (1):
- hsa-miR-335-5p

microRNA set: LINC00266-1
